# L-glutamine Family Amino Acid Biosynthetic Process (GO:0009084)

Organism: Homo sapiens
Source: Enrichr library GO Biological Process 2026
Set type: genes annotated to a Gene Ontology biological process
Resource: http://www.geneontology.org/

Genes (16):
ALDH18A1, ASL, ASS1, FOLH1, GLS, GLS2, GLUD1, GLUD2, GLUL, LGSN, NAGS, NOXRED1, OTC, PYCR1, PYCR2, PYCR3
